GO term: exon-exon junction complex
Species: Danio rerio
Database: Gene Ontology annotations
Description: A multi-subunit complex deposited by the spliceosome upstream of messenger RNA exon-exon junctions. The exon-exon junction complex provides a binding platform for factors involved in mRNA export and nonsense-mediated mRNA decay.
Identifier: GO:0035145
Synonyms: EJC; exon junction complex
Parent terms: is a nuclear protein-containing complex
Child terms with annotated genes: exon-exon junction subcomplex mago-y14 (1)
Aspect: cellular component
Evidence codes: IBA biological aspect of ancestor; IDA direct assay; IEA electronic annotation; ISS sequence or structural similarity

Genes annotated directly (6):
- casc3 (casc3 exon junction complex subunit): part of, IEA; IBA
- tdrd3 (tudor domain containing 3): colocalizes with, ISS
- rbm8a (RNA binding motif protein 8A): part of, IDA PMID:32502192; IBA
- magoh (mago homolog, exon junction complex subunit): part of, IDA PMID:32502192; IEA
- eif4a3 (eukaryotic translation initiation factor 4A3): part of, IDA PMID:32502192
- pym1 (PYM homolog 1, exon junction complex associated factor): part of, ISS; IBA
